Disease: salivary gland disease
Species: Homo sapiens
Database: Rat Genome Database disease ontology annotations
Description: A mouth disease located in the salivary gland.
Identifier: DOID:10854
Synonyms: non-neoplastic salivary gland disease; salivary gland diseases
Parent terms: is a mouth disease
Child terms with annotated genes: aplasia of lacrimal and salivary glands (1); parotid disease (3); sialadenitis (6); submandibular gland disease (1); Sialorrhea (49); Salivary Gland Neoplasms (58); Xerostomia (75)
Evidence codes: ISO sequence orthology

Genes annotated directly (1):
- CASP3 (caspase 3): ISO PMID:19356238

Further genes annotated to more specific terms (189):
ADCY5, AFG3L2, AGK, AIRE, ANXA7, APOE, AQP1, ARID1B, ASPM, ATP1A3, ATP6V1A, ATRX, BCL11A, BCL11B, BDNF, BST2, C3, CA1, CA2, CACNA1C, CALM1, CAST, CCND1, CCR2, CCR5,
CCR7, CD4, CD40LG, CDH1, CDKN1A, CHAF1B, CIC, CIT, CLCN4, CLDN10, COL2A1, CRELD1, CRP, CTLA4, CYP19A1, CYP1A1, DAPK1, DDX3X, DEAF1, DGKQ, DTL, DYNC1H1, DYRK1A, E2F1, EFHD1,
EN1, EP300, ESPL1, EZH1, FANCA, FAS, FAT1, FCGR2A, FGF10, FGF8, FN1, FOXG1, FOXP1, GAS2, GAS6, GATAD2B, GDNF, GINS2, GON4L, GSTM1, GTF2I, GUCY1A1, HLA-DQA1, HLA-DQB1, HLA-DRB1,
HMOX1, HNRNPH1, HOMER3, HUWE1, ICAM1, ID3, IFNG, IGFBP2, IL10, IL12A, IL13, IL17A, IL18, IL1RN, IL2, IL23R, IL27, IL2RA, IL4, IL6, IRAK1BP1, IRX4, ISYNA1, ITGB4, ITSN2,
JAG1, KDR, KMT2A, KRT15, KRT5, LTA, MAP3K14, MARCKS, MARK2, MED13L, MIER2, MIR155, MLC1, MMP3, MMP9, MT-ND4, MTO1, MTUS1, MUC16, MUC19, MUC5AC, NCF1, NEFL, NETO2, NFKBIA,
NONO, PCSK1N, PDZK1, PHIP, PIK3R1, PLA2G6, PLAG1, POLG, POLR3A, PON1, PPFIA3, PRDM1, PRKD1, PTCH1, PTGS1, PTPN22, PTTG1, PURA, PYGB, RBFOX2, REG1A, RORC, SARS2, SATB1, SATB2,
SCN8A, SELP, SERPINF1, SLC12A2, SLC24A3, SLC26A3, SMARCA4, SMC1A, SON, SOX11, SOX4, SPTAN1, ST14, ST3GAL4, STAG3L1, STAT4, TAC1, TCF4, TGFB1, THBS1, TMEM161B, TNF, TNFAIP3, TNFSF13B, TNIP1,
TOP2A, TRAF3IP2, TUBB4A, UCHL1, VARS2, VCAN, VIM, VIP, VPS13A, WAC, WNT5B, XRCC1, ZDHHC9, ZIM2
